# Astroblastoma

Organism: Homo sapiens
Source: Enrichr library Rare Diseases GeneRIF Gene Lists
Set type: genes associated with a disease
Resource: https://www.ncbi.nlm.nih.gov/gene/about-generif

Genes (128):
ABCB1 ADAM9 AKT1 ALK ATRX AURKA BCL2 BCL2L11 BDNF BECN1 BIRC5 BMI1 BRAF CASP3 CASP8 CCAT1 CCL2 CCND1 CD274 CD44 CDH2 CDK4 CDKN1B CHI3L1 CTNNB1
CXCL12 CXCL8 CXCR4 DNMT1 E2F1 EGFR EZH2 FBXW7 FGFR1 FGFR3 FOXM1 FOXO1 FOXO3 GJA1 GLI1 GSK3B H3C1 HGF HIF1A HOTAIR HSPA5 IDH1 IDH2 IGF1R IGFBP2
IL13RA2 IL6 JAK2 KDM1A MALAT1 MAPK3 MDM2 MEG3 MET MGMT MIR101-1 MIR124-1 MIR124-3 MIR130B MIR132 MIR140 MIR155 MIR182 MIR183 MIR186 MIR203A MIR205 MIR21 MIR214 MIR221
MIR29A MIR338 MIR34A MMP2 MMP9 MTDH MTHFR MTOR MYC MYCN NF1 NFE2L2 NGFR NOTCH1 OLIG2 PAK4 PAX6 PDCD1 PHOX2B PIK3CA PKM PLK1 POU5F1 PPP1R13L PRKAA1
PROM1 PTEN PTK2 PTPN11 RAC1 RB1 RELA REST ROCK1 SALL4 SHH SLC16A1 SLC7A11 SOX2 SOX9 STAT1 STAT3 TERT TGFB1 TGM2 TNFSF10 TP53 UCA1 VEGFA WNT5A
WWTR1 YAP1 ZEB1
